Organism: Rattus norvegicus
Source: ChIP-Atlas target genes
Method: ChIP-seq peaks within 1 kb of the transcription start site, averaged over public experiments; at most 1,000 genes are listed

Genes ranked by mean peak score (999):
Ndufaf5, Esf1, Rptor, Gars1, Brf1, Tmed2, Commd7, Triap1, Fitm2, Eif3c, Gatc, Chmp6, Tmem250, Atg4c, G6pc3, Rnf123, Mst1, Snrnp35, Med6, Dhx16, Timm22, Golga4, Cenps, Bud13, Riok1,
H4c14, Cage1, Rhot1, Dnajb12, Get4, Eif2b5, Uspl1, Gtf2b, Xpc, Lsm3, Brpf1, Mapkbp1, Harbi1, Atg13, Tbcd, Wdr45b, Pde12, Gale, Vta1, Ggnbp2, Rabl2, Pdcd2l, Sdad1, Gid8, Timm9,
Dus2, Ddx28, Mvk, Crebl2, Cox5a, Atf6, Tmem168, H4c1, Emc3, Sod2, Actr10, Trmt5, Slc38a6, Rps12l4, Arl1, Erlin1, Gpn3, Fam216a, Ep400, Rpl37, Coil, Rnf126, Rrp1, Setdb1, Rnf166,
Ctu2, Opa1, Rnf7, Wtap, Hsp90ab1, Cops6, Nucks1, Map3k4, Sepsecs, Wbp4, Ndufs4, Ndufa9, Trmt13, Sass6, Ppp1r37, Pum3, Hist1h4b, Obi1, Mfsd1, Rpl3, Atrn, Zfat, Nudt5, Cdc123, Ferry3,
Rad51ap1, Zfp292, Gmfb, Thap4, Nrf1, Dis3l2, Hist2h2aa3, Rab5if, LOC499584, Chordc1, Akirin1, Nuf2, Ndufb8, Tsfm, Sfswap, Ppp4r3b, Pold3, Mrpl44, Hdhd2, Napg, Dhx33, Prkcsh, Odad3, Ncbp2, Cryz,
Enho, Armc8, Cul2, Cluh, Fra10ac1, Hspe1, Hspd1, Iqch, Aagab, Zfp846, Dnajc19, Cmss1, Bnip1, Eid1, Eapp, Mrpl4, Lonp1, Clptm1, Ndufs1, Gorasp2, Eef1b2, Rabl6, Pus1, Stx8, Cfap52,
Dot1l, Rtcb, Gtf2f2, Wasl, Cox6c, Bbs5, Secisbp2l, B9d1, Znhit6, Unc50, Ppp1r7, Coa5, Cdkal1, Mccc1, Rfk, Cog7, Trpm7, Dnajc15, Taf15, Gnal, Ciao3, Chtop, Rpl9, Lias, Get1,
Hspa1l, Hspa1b, Pbk, Clcn7, Cdc42bpb, Zng1a, Cd320, Eprs1, Asah1, Dnajc16, Ddx41, Rps27a, Ddx42, Clhc1, Ccdc47, Ndufb5, Mrpl47, Dgat1, Usp4, Nhlrc2, Lancl2, Arih1, Med18, Stip1, Ndufa10,
Rnps1, Lsm14a, Psmd12, Ranbp2, Erlin2, Dynll1, Zfp207, Mrfap1, Ube2q1, Zdhhc1, Map2k7, Elob, Ddost, Fus, Asrgl1, Taf5, Utp25, Nup153, Psmd9, Slc7a6os, Prmt7, Med28, Ssna1, Dnmt1, Anapc2,
Tbcb, Polr2i, Arl8b, Mrpl35, Virma, Ubxn1, Cnot11, Mtpap, Napsa, Ccnt2, Ankrd13a, Agps, Tomm7, Taf11, Pcid2, Mrpl45, Cul4a, Ccnc, Hsp90aa1, Mrpl15, Kdf1, Commd1, Gpatch1, Tmem167b, Slc25a32,
Dcaf13, Srr, Smg6, Dcaf10, Ttc4, Klhl11, Dnajc11, Coa8, Bag5, Pten, Zfp703, Nr1d2, Arfgef1, Slc10a7, Rbmxl1, Nabp1, Arf4, Arl5b, Ikzf5, Acadsb, Ulk2, Coq5, Mcfd2, Guf1, Atp5pd,
Gtf2h3, Eif2b1, Dync1li2, Calm1, Zfpl1, Spcs2, Cdca5, Lsm6, Arf6, Leng8, Snx8, Psmb2, Ola1, Ppil4, Cox18, Srd5a1, Nsun2, Unc5d, Mettl25b, Mff, Isy1, Isg20l2, Retsat, Hexa, Elmod3,
Marchf8, Pigk, Frg1, Taf9, Rad17, Ak6, Chmp7, Wdr70, Prkdc, Mcm4, Gspt1, Sugp2, Armc6, Secisbp2, Mrps30, Nup85, Ints2, Blmh, Ctcf, Amdhd2, Snx29, Wdr12, Noc4l, Ddx51, Carf,
Tchp, Washc2c, Arfgap2, Tbc1d31, Oga, Smarca4, Aarsd1, Sez6, Ndufab1, Dpp9, Cacybp, Atg9a, Anp32e, Ankzf1, Nup54, H1f4, Nat10, Rbl2, Pip5k1a, Cadm1, Ciao2b, Ptcd2, Mrps27, Wdr4, Mrpl22,
Med20, Bysl, Tmem39b, Sf3a3, Maz, Maip1, Dus1l, Ppp4r3a, Npas4, Gls, Mdh1b, Purb, Mrm3, Glod4, Tob2, Hist1h2bq, Exosc7, Cep295, Als2, Vps11, Peli1, Zc3h8, Lamtor5, Caap1, Gnpda1,
Metap2, Cpped1, Inpp5k, Hsph1, Spg11, Slc44a1, Sf3a2, C9orf72, Ppp1r15b, Plekhj1, Mettl9, Brca2, Vapb, Slc38a12, Rabggtb, Nat9, Ing3, Rpl38, Lrch4, Spns1, Tbl3, Vps33a, Tfcp2l1, Cpq, Rps12,
Lrrc58, Psmg2, Hus1, Cep76, Tsc22d2, Srp19, Med27, Crbn, Cdh16, Mtif3, Dnaaf10, Vamp1, Pno1, Nop56, Pskh1, Proser1, Cops8, Rbm22, Poc5, N4bp1, Acvr2a, Adnp, Rps16, Mtf2, Ube2s,
Txndc17, Rdh14, Mphosph10, Mcee, Slc16a10, Pdxp, Tars1, Mrpl1, Urod, H2bc12, Wdfy1, Rnaseh2a, Prdx2, Mtmr10, Med23, Adprs, Atp5f1d, Trap1, Dcp1a, Ccdc62, Copb1, Tomm20, Nelfa, H1f0, Cdk11b,
Abcb10, Dohh, Kifc1, Vdac2, Dph5, Ptrhd1, Mtmr2, Tmem39a, Chchd1, Pex11b, Mettl25, Ccdc59, Rpp14, Man1b1, Deaf1, Lamp1, Eif1b, Ddi2, Zc3h15, Scrib, Ift22, Ubxn7, Atl3, Slc33a1, Stoml1,
Pnpt1, Mcu, Cdt1, Calm2, Brd1, Trappc8, Rab33b, Borcs7, Atp6v1c1, Tbc1d7, Rrs1, Clcn3, Sft2d3, Med15, Tpst1, Napa, Fktn, Thop1, Zfp91, Ddx46, Pabir1, Rusf1, Ndufc2, Rpl5, Narf,
Txnl1, Strap, Tfip11, Stag1, Lats1, Rrm1, Abhd10, Gar1, Faf1, Slc3a2, Mob4, H2ac21, Yif1b, Tube1, Raf1, Nelfb, Fam229b, Pabpc4, Sart3, Por, Iscu, Guk1, Erlec1, Asb3, Acp2,
Nup50, Kctd3, Cdk10, Cbx3, Mrpl30, Mitd1, Ints14, Eif4b, Btg1, Vars1, Rap2a, Orc5, Hspa9, Fbxo33, Mcl1, Ddhd2, Wwc2, Med17, Ift27, Smarce1, Fdx2, Tsnax, Trim65, Tmem42, Snx17,
Eif2b4, Tle1, Taco1, Pip4p1, Fntb, Meis1, Phf5a, Nsfl1c, Aco2, Stxbp3, Usp47, Pdik1l, Snx5, Mgme1, Gnpnat1, Dlst, Ntsr2, Dlat, Zc3h7a, Rnf141, Klc1, Sf3b1, Rexo2, Lyrm2, Uqcc4,
Ndufaf4, Clpx, Bhlhe40, Phaf1, Prep, Abhd13, Xpnpep3, Tfrc, St13, Ipo9, Prkrip1, Mtdh, Pde7a, Hax1, Thoc1, Hagh, Fahd1, Znrf2, Erc1, Bola3, Ankle2, Alg9, Aacs, Zdhhc7, Galnt11,
Fam111a, Wdr5, Thumpd1, Klf15, E4f1, Stx16, Dnaaf19, LOC498705, Gtf2h2, Wdr43, Ppan, Gss, Dnajc9, Pja2, Mrpl21, Ighmbp2, Ubqln1, Dgkz, Brap, Ppig, Casc3, Srrd, Eif4g2, Stxbp4, Polg,
Mrpl55, Mcoln1, Cdk5rap2, Usp39, Nap1l1, Dnaja4, Dnaja1, Stx18, Sertad1, Gtf3c6, Ndufb6, Mrpl49, Fau, Dyrk1b, Zmym6, Hemk1, Rcbtb1, Zranb2, Ssbp1, Slc25a16, Tmem181, Atp6v1b2, Utp3, Sde2, Pip4p2,
Nop2, Exoc5, Dcaf8, Cradd, Ap5m1, Smarcal1, Slc25a4, Ing4, Herc2, Cant1, Anapc10, Abce1, Abca15, Rnf6, Mrps5, Azin1, Arfgef2, Usp36, Emc8, Cox4i1, Zc3h6, Sppl2a, Mgrn1, Lsm4, Tmbim4,
Afg2a, Nudt6, Matr3, Ddx27, Zer1, Eloa, Mmadhc, Gnl3, Ccnt1, Nampt, Pfas, Mrpl20, Mapk8, Golga1, Snu13, Vps51, Pkig, Osbpl8, Hibadh, Slc16a3, Kmt2e, Hes1, Xtbd1, Tubgcp3, Per2,
Gin1, Fbxo22, Cep78, Nudt9, Nme1, Rps3a, Ncaph2, Lmf2, Pmvk, Cyp24a1, Coq2, Zbtb40, Pole3, C5h9orf43, Dpy19l4, Cdkn2b, Timm44, Trmu, Pdap1, Net1, Cggbp1, Bud31, Slc12a2, Nr1d1, B4galt7,
Tmem175, Gak, Fam227b, Skic8, Pkn2, Atosa, Wsb1, Ubox5, Rps29, Nme6, Mbd3, Tsn, Srp68, Sccpdh, Rnf113a1, Ndufa1, Uchl5, Ro60, Proz, Ciz1, Rmdn3, C20h6orf89, Atp1a1, Sumf1, Nipsnap2,
Hnrnpa3, Nol8, Klhdc2, Ccdc17, Prkar2a, Ate1, Tpt1, Mettl23, Jmjd6, Rbm3, Cdipt, Fem1b, Rbm17, Cwc27, Armc1, Rnf14, Krr1, Kdelr2, Dcps, Mettl3, Heatr1, Ube2g2, Snx15, Ptpa, Crat,
Septin11, Pigu, Fbxw2, Ccdc86, Vac14, Trmt61a, Tsen15, Smad7, Dcaf11, Leo1, Coq9, Ciapin1, Bcl2l13, Vps4a, Tmem177, Per3, Cgrrf1, Apoo, Rita1, Ddx54, Cyb5d2, Zfyve16, Zfp263, Pop7, Creg1,
Pop4, Polr3g, Mblac2, Lrrc61, Ywhag, Tatdn3, Nsl1, Sf1, Polr3f, Lactb2, Sdf4, Rbsn, Lysmd3, B3galt6, Smu1, Nolc1, Noxo1, Kxd1, Gfer, Srsf11, Pigbos1, Pigb, Ccdc107, Eif2s2, Nhlrc1,
Dmac1, Arl2, Zfp148, Shox2, Rsrc1, B2m, Tex30, Ttc14, Foxj3, Fbxo8, Dennd6a, Cep44, Tmem205, Rpp25, Rnpc3, Nup58, H3c15, Ccdc159, Tsc22d1, Sap18, C10h5orf15, Atp5mc3, Arglu1, Pinx1, Atxn2l,
Aldh3a2, Htt, Lsm11, Orc4, Foxp4, Cnot10, Bloc1s6, Tyw2, Trir, Snapc2, Smn1, Ppp1r8, Pdcl, Kif11, Pan2, Esyt2, Dpy30, Dclre1a, Bambi, Arl5a, Unc5b, Ubn1, Pex19, Glyr1, Cwc25,
Slc49a4, Ptov1, Pip5k1c, Hspbap1, Epm2a, Spring1, Rnft2, C1h9orf85, Psmc3, Ppp2r3b, Oaz1, Mtres1, Gbe1, Abhd17b, Notch2, Map1lc3b, Gnb2, Eif5a2, Pum1, Odad4, Tmem41b, Rnf2, Rnf111, Prmt5, Tmem147,
Fh, Zfp438, Ost4, Herpud2, Ddx55, Usp28, Tmem101, Snrnp70, Rimoc1, Pxn, Med4, Tvp23b, Scfd2, Pigc, Cxxc1, Uqcrc2, Chid1, Mblac1, Impdh2, Qki, Zmiz2, Ncoa5, Lrmda, Exoc7, Atf2,
Yipf5, Tspan4, Polr2l, Ntpcr, Hist1h2bg, Fnip2, Cetn3, C1qbp, Wdr74, Wdhd1, Ube2n, Supt5h, Socs4, Rps3, Pnrc1, Mob1b, Hbs1l, Diaph1, Zw10, Rabep1, Pik3r3, Nfx1, Mfsd14a, Mapkapk5, Lrwd1,
Hiat1-ps1, Dstn, Alkbh4, Zfp518a, Slmap, Sec16a, C1h15orf40, Mrps35, Vps9d1, Trpc4ap, Cyth1, Snrnp200, Phf1, Nsmce4a, Ube3a, Cstf1, Ssr1, Rb1, Itm2b, Gtpbp10, Bms1, Usp14, Dynlt2, Snap29, Pi4ka,
Pacs1, Gne, Fzd5, Slbp, Mrpl10, Lrrc46, Lmbr1, Chac2, Ccdc174, Slc38a2, Rassf1, Ppib, Pitpnb, Cyp51, Ykt6, Slc25a33, Sec24a, Sar1b, Rsrp1, Sanbr, Nsun5, Commd10, Snrpg, Pdlim5

Factor: Ep300 (EP300 lysine acetyltransferase)
